# synaptic vesicle endocytosis

Organism: Homo sapiens
Source: Harmonizome dataset GO Biological Process Annotations 2015
Set type: biological process

An endocytosis process that results in the invagination of the axonal plasma membrane to create a membrane-bounded vesicle. This process takes up excess membrane that would otherwise accumulate at the presynaptic terminal due to fusion of vesicle membranes during neurotransmitter release. The vesicles created may subsequently be used for neurotransmitter storage and release. (Gene Ontology, GO_0048488)

Genes (18):
AMPH, CACFD1, CANX, CDK5, DENND1A, ITSN1, OPHN1, PACSIN1, PIP5K1C, SCRIB, SH3GL2, SNCA, STON2, SYNJ1, SYT1, SYT2, SYT5, SYT8

Link: http://amigo.geneontology.org/amigo/term/GO:0048488
